Organism: Homo sapiens
Source: Enrichr library Jensen COMPARTMENTS
Set type: proteins located in a subcellular compartment
Resource: http://compartments.jensenlab.org/

Genes (12):
ARPC1A, MYO1A, CALM1, ESPN, UTRN, CALM2, CDHR2, LGALS4, PLS1, CALM3, EPB41, FSCN1

Set: Parallel actin filament bundle
